Organism: Homo sapiens
Source: ChEA3 tissue library, hematopoietic
Content: genes co-expressed with the factor in samples of this tissue

Co-expressed genes (300):
CTD-2566J3.2, TRIM51BP, SEPTIN2P1, RP1-292L20.2, TRIM51EP, MTND4P29, TRIM51, RHOXF1P3, CNOT10, RPL7P49, IL5RA, RHOXF1P1, AL109923.1, OXSM, TRIM51FP, CD300A, RPL17P3, HMGB3P16, KRTCAP3, RP11-2H8.3, RP11-420C9.1, TNFRSF6B, ANP32AP1, C12orf76, RP11-306I1.1,
IFIT1P1, RP11-342M1.6, HNRNPA3P14, USP35, AL355480.1, METTL15P1, KNTC1, P2RY10, RP11-30L15.4, TREM1, SRP72P1, CFAP52, CD244, CTD-2555K7.1, KIAA1755, MLEC, EDEM3, FASTKD4, RP11-65E22.2, SLC30A6, HMGN2P21, PCDH20, IL31RA, KLK11, EYA3,
SDF2, KIF15, FAM50A, HNRNPA1P29, P4HA3, AC115617.2, ATAD5, ABCC1, FOXL2, SAXO2, THOC6, STK32A, SMIM20, MAGT1, RPS4XP7, FIRRM, GTF2IP23, C21orf58, ANGPT4, AC138645.2, EPRS1, ZNF780A, CDK15, NLK, RPS2P45,
ADRA1A, UBE2K, RP11-147I3.1, VMA12, ADAM33, VMA21, ITCH, CPNE8, SVOP, ZNF707, HNRNPA3P5, ZPLD1, DPY30, PRODH, OTUD5, ART1, EMC1, MSTN, DACH2, CMB9-22P13.1, SOS2, CFAP36, STAC2, PMP2, HCAR1,
BDH1, SRSF8, ATP5PBP1, SLC29A4, TCF23, NPM1P17, CYP1A2, INSL4, CCR4, AC016712.1, C3orf70, FEZ2, GLB1L3, CICP12, RP11-512F24.1, GDF10, TBC1D3I, HAMP, UPB1, DOCK8-AS1, LRMDA, C1orf167, CFAP74, TEX35, SAMD5,
TSPAN10, TIPE1, KIAA1958, C9orf40, ZNF774, ZNF29P, GJA9, DGCR5, AL161905.1, ARHGAP8, CHRNB4, SLC7A14, RP11-484L7.1, FRG2C, ECM2, PCDHB1, PODNL1, KIRREL3, ANKRD20A11P, MOGAT3, CMKLR2, CYP3A43, CAMK2B, LGI1, HNRNPA3P12,
RPS18P12, P2RX5-TAX1BP3, PKD1L2, PCDHGA1, ZNF713, BCAS1, RP11-382D8.5, DSG3, FER1L4, C2orf92, VPS37A, RP11-349G13.3, CHDH, DENND2A, TACC2, NIPAL4, RP1-223H12.5, CNKSR3, CYP4F8, C5AR2, TMEM38A, CCDC142, EEF1A1P28, GCDH, CDH15,
GGT6, CTB-147N14.7, RP11-153F5.2, CH17-223I5.7, AC137527.2, RP5-1193P9.2, AC006335.10, AGPAT5P1, AC009947.2, GU182354.3, IGHVII-62-1, KRTAP5-14P, RP1-202I21.3, RP11-17E15.1, RP11-529J17.5, FXYD6P3, TSPY21P, RP11-627K11.5, AC087499.8, AC087651.1, AC005042.1, AC006499.9, AC007322.5, AC008622.1, AC008641.1,
AC011380.1, AC012363.1, AC016734.1, AC018902.1, AC022210.1, AC026449.1, AC055866.1, AC069499.1, AC073130.2, AC091304.1, AC098784.1, AC104581.1, AC105009.1, AC126407.1, AL049872.1, AL138751.1, AL158839.1, AL356135.1, AP001888.1, CR759815.1, CR847794.1, CT476828.15, CT476828.7, CT476828.8, CTD-2031P19.4,
GU182354.5, GU182358.3, HCG19P, IGHD1-1, IGHD1-14, IGHD1-20, IGHD1-26, IGHD1-7, IGHD1OR15-1A, IGHD1OR15-1B, IGHD2-21, IGHD4-11, IGHD4-17, IGHD4-23, IGHD4-4, IGHD4OR15-4A, IGHD4OR15-4B, IGHD5-12, IGHD5-18, IGHD5-24, IGHD5-5, IGHD5OR15-5A, IGHD5OR15-5B, IGHD6-13, IGHD6-19,
IGHD6-25, IGHD6-6, IGHD7-27, IGHV1OR16-2, IGHVIII-22-2, KRT18P53, NMTRS-TGA3-1, RP1-66C13.2, RP11-145M9.2, RP11-157B13.10, RP11-23E10.5, RP11-324E6.8, RP11-395E19.5, RP11-432M8.4, RP11-435I10.6, RP11-467N20.8, RP11-552E4.4, RP6-166C19.17, RP6-166C19.18, RP6-166C19.20, RP6-166C19.23, RPL41P5, TRBD1, TRDD1, TRDD2,
TRDD3, TSPY16P, USP9YP22, USP9YP24, WI2-1043J20.1, RP11-507A3.1, RP11-485B17.12, GS1-388B5.8, RP11-483E23.12, RP11-536P16.11, CH17-184J24.5, CT47A6, RP1-37N7.7, RP11-105L10.1, AC063956.1, AC063956.2, TRAPPC2P9, CTD-2057D4.2, OR9G2P, TSPY18P, TSPY19P, CYP3A137P, RP13-177J6.1, RP13-177J6.2, RP11-564H18.1

Transcription factor: ZNF844 (zinc finger protein 844)
